Organism: Schizosaccharomyces pombe
Source: PomBase single-locus phenotype annotations

Genes whose perturbation gives this phenotype (1):
- shg1 (Set1C complex subunit Shg1): shg1delta (deletion, quantitative PCR) PMID:25356590

Further genes annotated to more specific terms (2):
cwf10, tgs1

Phenotype: decreased silent mating-type cassette transcript-derived RNA level
A cell phenotype observed in the vegetative growth phase of the life cycle in which the amount of RNA transcribed from cenH measured in a cell is lower than normal. cenH is a region located between mat2-P and mat3-M that is homologous to centromeric repeats, and that produces non-coding RNAs and small interfering RNAs.
Identifier: FYPO:0008251
Synonyms: decreased cenH-derived RNA level
Parent terms: is a decreased RNA level during vegetative growth
Child terms with annotated genes: decreased silent mating-type cassette transcript-derived siRNA level (2)
